Organism: Homo sapiens
Source: Alliance of Genome Resources disease annotations
Evidence codes: IAGP association of genotype and phenotype; IEA electronic annotation

Associated genes (1):
- GNAS (GNAS complex locus): implicated, IAGP | implicated via orthology, IEA based on Gnas (Mmu)

Disease: pseudopseudohypoparathyroidism
A pseudohypoparathyroidism characterized by a lack of resistance to parathyroid hormone or other hormones along with the constellation of clinical features referred to as Albright hereditary osteodystrophy and that has material basis in a mutation resulting in loss of function of the Gs-alpha isoform of the GNAS gene on the paternal allele. This results in expression of the Gs-alpha protein only from the maternal allele.
Identifier: DOID:4183
Synonyms: Albright Hereditary Osteodystrophy without Multiple Hormone Resistance; normocalcemic pseudohypoparathyroidism; PPHP; Pseudopseudo Hypoparathyroidism; pseudo pseudohypoparathyroidism
Parent terms: is a pseudohypoparathyroidism
